Structure: basilar artery
Species: Mus musculus
Database: Alliance of Genome Resources curated wild-type expression
Identifier: EMAPA:17307
Parent terms: is a artery
Aspect: anatomical structure

Genes expressed here (9):
- Ccm2 (cerebral cavernous malformation 2): (TS22, RNA in situ) PMID:16455310
- Tagln (transgelin): (TS20, RNA in situ) PMID:8575061
- Pdcd10 (programmed cell death 10): (TS22, RNA in situ) PMID:16455310
- Acta2 (actin alpha 2, smooth muscle, aorta): (TS19, immunohistochemistry) PMID:8905017
- Tek (TEK receptor tyrosine kinase): (TS20, RNA in situ) PMID:1630810
- Vegfb (vascular endothelial growth factor B): (TS22, immunohistochemistry) PMID:10340753; (TS25, immunohistochemistry) PMID:10340753; 2 more
- Nos3 (nitric oxide synthase 3, endothelial cell): (TS19, RNA in situ) PMID:18556578
- Tnfrsf11b (tumor necrosis factor receptor superfamily, member 11b (osteoprotegerin)): (TS23, RNA in situ) PMID:9108485
- Krit1 (KRIT1, ankyrin repeat containing): (TS22, RNA in situ) PMID:16455310
